NHLF
Homo sapiens, Harmonizome dataset Roadmap Epigenomics Cell and Tissue Gene Expression Profiles

Set type: cell type or tissue
Association: gene-cell type or tissue associations by differential expression of gene across cell types and tissues
Measurement: gene expression by RNA-seq

High expression (729):
SOCS5, SNTB2, RECK, CEMIP, DIPK1A, MGAT5, RBPJ, PDE5A, STAM2, HERC4, DNAJC13, ACO1, NID2, TMEM248, TBC1D19, SMAD3, EPB41L2, RSU1, ANKRD13A, YIPF5, TWSG1, STX2, SYTL2, ATP6AP2, ATL3,
ACBD3, ADM, ANO10, SERAC1, CORO1C, HEG1, NEDD8-MDP1, MIPEP, SNX18, PIGK, EPG5, ARL2BP, ADH5, TICAM2, ANXA5, TMED7-TICAM2, HYCC1, ACTR8, UGCG, FAM114A1, LBH, LXN, SVEP1, CALM2, CTSK,
COPB2, TM2D2, F2R, QSOX1, ATP2B4, TXLNA, UACA, LAMA4, POGLUT3, PAPSS2, SEC22A, EIF5A2, CTHRC1, SNX6, MAP4K3, TMX3, VPS35L, ADAM9, KDELR3, EXT1, MYLK, SCN9A, CHN1, TPM4, RGMB,
SEPTIN11, PRRC1, CALU, PKD2, EFR3A, TNFRSF19, ARSK, ARCN1, LAYN, LOXL4, TBC1D23, CLTC, LAMC1, DCTD, ACVR1, ANGPTL2, WASHC5, CNEP1R1, DSEL, GTF2H5, MAP3K7CL, ITGB1, ACSL4, PLPP3, ASPH,
ZNF585B, SEC23A, ATP6V1A, PDGFRL, TRAM1, DRAM1, DAB2, PTX3, TRAM2, ATP6V1C1, FKBP14, DDR2, VAMP3, ERLIN2, C1orf198, ARF4, ILK, MGAT2, NSF, SEC31A, KATNAL1, KCTD10, COL12A1, SLC38A6, COPS4,
FIBCD1, PRSS12, F2RL2, FBN1, RAB23, LIN7C, FERMT2, CRIM1, DEGS1, PRXL2C, ADAM12, FERRY3, LPP, CLDN11, SEC23IP, SLC30A4, ATP13A3, STAMBPL1, SEC61A1, HCFC2, LTBP1, SLC37A3, CTSL, RBM45, RRAGA,
FAM228A, ABCC4, ZDHHC2, UBE2E2, EVI5, UGGT1, ACTR10, ATP6V0E1, TPST1, SAR1A, SEPTIN2, ATP8B1, ARID5B, FIP1L1, CALR, TMEM263, HOOK3, ACTR3, RAD23B, FAM151B, IL12A, TMSB10, CCDC102B, RAB22A, CASS4,
WDR1, ALDH9A1, GLT8D2, SLC16A7, OSBPL8, PCYOX1, CRK, TBL1XR1, DHDDS, ZDHHC7, AIDA, SLC25A51, S1PR2, IL6ST, DLC1, RRAGC, AXL, GALNT5, EHBP1, KIFBP, ARNT, MCFD2, LAPTM4A, OXTR, TMEM50A,
PHTF2, SCFD1, CCDC89, PRKG1, LCLAT1, RAB6C, KPNA3, MOSPD1, NBPF3, MAP7D3, PKNOX1, RTN4, CC2D2A, TMED7, GLT8D1, BEND6, SWAP70, MOSPD2, COPA, LOX, BDNF, HAS2, FKBP9, RHOA, TBC1D8B,
CDC42EP3, ATP8B2, TXNRD1, NPTX1, SLC9D1, TIMP1, FSTL1, CHSY1, SGCE, GNG10, STT3A, GXYLT2, RDH10, FRMD6, LNPK, UTS2B, SPARC, CNTNAP1, MOXD1, SUMF1, BPNT2, REV3L, CYP20A1, SUMO3, INKA2,
IRAG1, SERINC3, CDC27, NRP1, COL1A2, DLST, REXO2, SRP54, RHOBTB3, SNTB1, SKIC3, SLC9A6, BMPER, ANXA6, USP53, RALGPS2, MFN1, ADAM10, SCFD2, PRKD1, UGDH, SBF2, CCDC80, EXT2, NIPAL3,
RCN1, ANKIB1, CPD, PARVA, CHM, CFAP97, ARMC9, CUL4B, REEP3, CDC73, NAALADL2, KLHL20, BNC2, GNG12, TACC1, CAP1, DTWD1, C9, DCUN1D3, ARL1, GNB4, SACS, COG6, SLC1A1, SLC16A4,
AP2M1, RAB3B, RNF41, CORIN, CDC14B, NF1, PXK, MBTPS2, PWP1, PDGFRB, COPB1, MGARP, ERI1, JKAMP, STOM, SLC30A5, DKK3, SLC35F5, CYTH3, CUL4A, RAP1GDS1, ZMPSTE24, GOLGA5, ALDH1L2, ARHGEF12,
WDR44, PRKAA1, SPOCD1, WASHC2A, SMYD3, PVR, MPP4, FBXW2, SLC17A5, POLK, GNAI3, PLEKHO2, HACD4, MYL6, APPBP2, DNAJC25-GNG10, DNAJC25, ALCAM, GNS, ATP6V1B2, VIRMA, SLC35B3, FAM114A2, CCDC81, NF2,
TAF9B, SLC25A46, TMTC1, ADAMTSL1, MORC4, PIGN, MOB4, DSTYK, PPP1R7, OSMR, CLOCK, TSLIG3A, SLFN11, SH2D4A, COPS6, CALD1, EEA1, HFE, PITPNB, MFSD1, BAG2, GALNT11, BMP2K, PRCP, MICU1,
IL1R1, FST, HEATR5A, EEF1AKMT1, TRIM6-TRIM34, GIT2, CAMK2D, GALNT6, GBP1, TRIM34, CCND1, GBP3, SCARA3, SGMS1, ENPP1, BBS7, DAD1, WNT5B, WDR36, NRXN3, CYBRD1, NABP1, DOCK7, EIF2AK4, KDELR2,
PPIAL4G, TSPAN5, DDAH1, EHD3, RABGEF1, CPNE3, USP41P, CAPZA1, SGCB, ENPP2, SLFN12, NPR3, LIX1L, BBS10, IKBIP, GBE1, GINM1, RNLS, CCDC50, SSR1, AZI2, TSGA13, DDIT4L, GLIPR1, C6orf89,
FKBP7, RBM43, RIMOC1, EIF5AL1, CPED1, MPV17, INHBA, RAC1, SLC2A10, IFIT5, SLC25A32, USP33, GPR180, POLR3B, SGIP1, CNPY4, TRIP11, LRR1, SH3BP4, EPS15, HECTD1, BICC1, MMP2, TBCEL, PODNL1,
ADAMTS15, SYNJ2, NR3C1, TTC8, LRRC17, GPR176, LAMB1, TMTC3, SLC30A7, CNIH3, GYG1, KCTD9, TMEM184C, DYNC2H1, TPM3, SLC9A9, BLTP3B, GNA12, GLRX, IGFBP4, COL5A2, SOCS2, EIF2B3, SCRN3, TXNDC5,
ARSB, PSMD5, RTF2, OSBPL3, FKTN, RAB5B, FUCA2, AGA, LACTB, PHACTR2, PGM3, WASHC3, CNN3, LGALS1, ANAPC15, RECQL, MTDH, ABRAXAS2, C14orf119, TCF12, DNAJC16, C12orf75, C1RL, SSX2IP, SNX9,
ZBED6, NEK7, AP3S1, MAPK1, PTGS1, CLCC1, CD4, PSMC2, EXOC4, FTSJ3, MINDY3, SMURF2, TAF2, CDK2AP1, SPECC1L, ADAMTS12, CUL2, FAS, SEC24A, FAF2, RARS1, CDC42EP2, CCN3, MAP3K7, STAM,
SLC38A2, PCOLCE, ANKRD40, UTP25, POLR3C, ADAMTS14, P4HA2, GLCE, FNIP1, ELAC1, SLC25A16, SOAT1, RAB2A, TRAPPC1, MINDY2, ZYG11B, BBS9, CCN1, STARD13, GOLT1B, C9orf85, ITGA1, DUSP14, BST1, RAD1,
RAB8A, MDFIC, RAB8B, JRKL, MCU, TAF1B, TIMP2, ERLEC1, SOCS6, TOR1A, CSRP1, CKAP4, AP3B1, SPATS2L, FAT4, CD63, MTPN, NCK1, TMED2, ANKUB1, VCL, SURF4, SEC24D, HSPA12A, KLHL9,
TRAK2, TRIP4, SEMA3C, TOR1AIP2, PLCB1, RIC1, HARS1, BMPR2, SPON2, SEMA3A, NANP, CPEB1, MED8, TLR3, MFF, COPZ2, RBMS2, STK39, DISP1, INSIG1, ERMAP, ITFG1, ATP7A, CLIC4, RRAS2,
RAB18, TRIO, RNF185, SDC4, ATG7, SLFN5, GNPTAB, ABCC1, HIBADH, TFDP1, GLB1L, TEX35, WLS, RPE, GALNT2, IGFBP6, CD59, CHMP3, UBE3C, UBA3, PRKCA, CYP2U1, ZNF623, LRRN4CL, TNC,
SLC39A9, KIDINS220, TMEM87B, FECH, TRAFD1, POFUT2, ERLIN1, TBCK, BLVRA, RAB7A, ARL6IP5, FTO, ARFGAP3, C5orf24, SIAE, GRK5, HDLBP, TXNDC15, FIG4, PPIP5K2, IL13RA1, FHIP2A, ANXA7, GOSR2, MTMR6,
CDR2, DCTN1, DENND10, SNX7, TBCE, MYL12A, PCID2, VPS41, PRTFDC1, COPZ1, TMEM165, CHIC1, SNAPC3, LTBP2, MINDY4, LPIN1, NT5E, ULBP3, SNAPC1, RAB6A, EIF3I, GTF2E2, AKAP12, APPL2, NHSL2,
PTPRG, NUMB, BTBD7, SLC25A3, TMEM43, CAPZA2, STRN3, SCARB2, GOLM2, CSNK1A1, TMEM158, BACE1, ATL1, MAP1A, DCAF10, SHCBP1, ZNF148, SGMS2, SNX12, PPM1J, RP2, DCAF6, RAMAC, MFAP1, P4HA1,
DOCK11, ZSWIM6, SYNC, PLSCR4, FBXO28, TOR1B, TPD52L2, CTTN, TSEN15, MSANTD3, MYBL1, PHLPP2, PTGR1, AP1G1, RHOQ, CDK7, PPP2R3A, MAPKAP1, FBXO36, LOXL1, ATP11C, C1R, RBBP5, VPS26C, STAT1,
ADCY3, TCP11L1, TUBA1A, DYNC1I2

Low expression (824):
PRAM1, APBA3, SRCIN1, POLRMT, SLC39A5, LLGL2, RNF44, UNC5CL, ECH1, INO80E, PLEKHA7, SLC33A2, BRICD5, ZNF692, BICDL1, TBX6, KMT5C, ZNF787, KCNN1, SNAPC4, FBXO46, PPP1R16A, GET4, BRAT1, TSNARE1,
PRODH, ICA1, TIMM17B, CPT1B, RHPN1, HOOK1, TRIM39-RPP21, F8A3, PILRB, ICOSLG, MKNK2, SURF6, CLEC18A, MZF1, CLEC18B, TMEM74B, TTC19, RMND5A, IGSF9, SULT1A3, CNKSR1, MFNG, C9orf163, RAD9A, LENG8,
CLASRP, PAXX, POLL, SGF29, TEKTIP1, RALY, SMG9, NEURL4, NUBP2, KLK14, CDHR2, WFDC2, MIIP, CBR4, NDUFA7, P2RY11, C6orf136, SLX1B, WFIKKN1, TRAPPC14, ADM5, SULT1A4, TMEM134, TENT4A, SNRNP70,
DENND1C, ZNF263, KAT2A, CRTC2, ZNF704, CAPN10, TRAF2, AUP1, ZBTB48, MIF, NPIPB3, PTPN6, TMEM86B, SPNS2, NRARP, MROH6, CYTH2, SLX1A, SBK1, MUTYH, VAV3, PPP1R35, ZDHHC11, SIRT7, ZNF219,
PHACTR4, THEM6, NBEAL2, MAP3K10, BEX2, ZMIZ2, SPATA2L, ZDHHC11B, NSUN5, JMJD7-PLA2G4B, PITPNM1, CDK11A, UBALD2, CORO7, NSUN7, RAB40C, TEPSIN, UBALD1, NOP53, LIME1, STAG3L1, IGSF8, LMTK3, DDX54, RPP21,
HDAC6, FIZ1, OXLD1, GGA1, AMN, CHD7, RFX1, PAQR6, PER1, SULF2, EFNA1, TRMT1, MAMDC4, AXIN1, PILRA, MBD6, FOXO6, TNK2, PTPRCAP, CITED4, PRR14, CXXC1, COQ8B, GGT1, FAU,
RNF31, ZNF213, SOX18, RNASEH2C, PLA2G4B, TUT1, PPFIA3, FBXL6, IGSF9B, DMTN, MADD, ZNF784, ZBED10P, NUP62, NDOR1, TSEN54, SETD1A, AKAP17A, FOXP4, PRXL2A, SGSM1, SLA2, RASSF7, RBM33, ATG4D,
SMG5, METTL25B, EGFL8, IRF3, PRR22, SRRM2, ALKBH7, ANKS1A, RALGAPA2, CCDC88C, ZFTRAF1, ST6GAL1, TIMM29, POLR2A, ULK1, BCOR, JMJD7, AKAP1, ALDH16A1, SPSB3, DEDD2, POU5F1B, DRD4, UNK, STRC,
KCNC3, RHBDD3, KDM6B, TMEM161A, STAG3L3, MYPOP, GLI4, SLC25A39, CEBPA, MAP3K11, GFER, PPOX, DDX51, NOC4L, YBX2, APRT, GARIN5A, NDRG2, AKAP8L, SH3BP1, VANGL2, KANSL1, AGAP2, ASIC3, DSC2,
SEC11C, DVL1, TRMT2A, BAHD1, SH2B1, INPP5D, LY6G5B, FBRSL1, MARK2, IGSF22, MATK, ZBTB40, MCRIP2, PIDD1, SIVA1, HIGD2A, RNF220, SPOUT1, TRIM39, CASKIN1, ZNF581, PRKRIP1, GAK, TMEM221, SHARPIN,
HEXD, CAPN15, LMO2, SDHAF1, COASY, GSK3A, DUS3L, EGLN3, CMIP, TCAP, PRR12, ANKZF1, MNT, NDUFS8, AATF, TAF1C, EMC9, ANKRD18A, SS18L1, ARRB2, NUP214, PLLP, NT5C, KLC4, TSPAN33,
ATXN2L, SP2, LYPLA2, TRPM2, EIF1, PQBP1, EPHX2, COQ4, ALDH5A1, WHRN, ZXDC, ANKRD23, KAT8, TAF4, ACSBG1, SACK1E, VARS2, HINT3, BSN, ZNF385A, BBLN, C10orf95, BICRA, HEY2, NFKBIL1,
NUP62CL, LRATD2, TSPAN15, NUDT8, DNAJC4, CHERP, GRAMD1A, BIK, ZGLP1, NPEPL1, GIGYF1, ZNF385C, RECQL5, STAG3L2, PRMT2IP, LGR5, B4GALNT3, RRAGD, ANAPC2, ELOVL7, MIB2, WNK2, MSANTD1, EMC6, INTS1,
ZSWIM9, SCRN2, TMC6, SIK1, TPRN, ZGPAT, GRID2IP, CABP7, DPP9, CTC1, ENGASE, PRR5, ALDH1L1, MZT2A, WDR24, JPH4, CEACAM1, CLPP, MAPK8IP3, TSPAN7, MUS81, GTPBP3, MEPCE, RBM38, FCHO1,
XAB2, CNGA1, TMEM88, LAGE3, CERS4, NSFL1C, ZC3H3, ARRDC1, EXOSC5, DOC2A, ZNF710, ZFYVE27, ULK3, MZT2B, SCRIB, TELO2, ELOB, ZFP41, CHCHD10, CABIN1, CIAO3, CAPN12, E4F1, MGAT4A, SPEN,
IHH, C1QTNF4, RAP1GAP, TRIM65, RASL10A, ARC, NAA60, ZNF282, HES4, TRABD, NCOR2, ZNF687, AP1G2, ZNF706, HID1, BRPF1, ARID3B, CSNK1G2, SLC25A23, TTLL12, REEP6, TAF15, ACD, PHKG2, ZNF444,
TRAPPC5, NEIL1, SGK2, SH2D3A, IRF7, FITM1, ECSIT, REXO1, TMPRSS9, IRF2BP1, TF, PCSK4, TAFAZZIN, FAM53B, DCAF11, AMH, WDR90, DHPS, CD101, SCAP, CASZ1, HTATSF1, H1-10, CPSF1, AGAP6,
NFKBIE, UCKL1, HIRIP3, DMAC1, B4GALT3, SDR39U1, LIMK2, KMT2E, NELFA, PRKD2, PIK3C2B, U2AF2, KCTD13, MAZ, INTS15, TSSC4, PUF60, ZFPM1, EXD3, PTP4A3, CCDC120, PRRC2B, TBX1, TUBGCP6, SLC25A37,
HGFAC, LRRC61, FAM222A, LRFN1, CES3, RHOT2, LARS1, CCDC57, KCNQ1, ZNF497, OBSCN, CNFN, CPAMD8, PLAGL2, ACTMAP, FRAT2, PCBP1, BRSK2, XRCC1, CCDC24, PIAS4, C8orf82, KIAA1671, ASPSCR1, ATP13A1,
TMC5, EP400, RGL2, DGKD, ABCD4, BRD1, CACTIN, UBE2D2, PAM16, ATP13A2, RPUSD1, MRNIP, C22orf46P, GIT1, PGLS, CYP2R1, PTPN23, SIPA1L3, HCFC1, ANTKMT, LSR, PIH1D1, SIRT6, CDC42BPG, KIFC2,
C1orf35, SLC22A23, RBM39, SPOCK2, CCNK, AGER, INO80B, FLAD1, ZNF296, TRIM73, PLCG2, RYR1, STK11, GRK2, SEMA3G, RNF168, FOXO1, STK11IP, SYCE1L, F8A1, TRAPPC6A, SPTB, YDJC, NDUFS7, NELFB,
COL28A1, FBXL19, SFSWAP, PNKP, KDM4B, NME3, CHKB, ZNF592, CCDC9, SORBS1, SDHAF4, FZD3, ARMC5, LMNTD2, DIS3L2, GNAL, PLEKHH1, HSPBP1, ZNF764, MYO15B, BAP1, CSPG5, CDK3, GPC5, GAS2,
NDUFB11, RHOV, CHCHD5, THAP3, HOOK2, CC2D1A, TNFRSF25, CFAP410, MAU2, RARA, ZNF48, RNF208, R3HDM4, GAA, FAM117A, RAB3IP, ZNHIT2, DHX34, DND1, NIT1, ZNF696, UNC13D, ZNF768, FEM1A, TLR9,
PWWP2B, DUOX1, ATG16L2, AUTS2, HNRNPD, EXOC3L2, FBXL15, DCAF15, SLC12A7, CA3, VAMP2, PHRF1, ARRDC1-AS1, MPND, SAMD10, TMEM259, NUCLEOLIN, WASH4P, SCAPER, FAM184B, RHBDF2, TMUB1, REPIN1, MCF2L, CLASP1,
HDHD3, MAP2K7, C19orf73, FZD8, CXCR4, ZNF587, ST20, F11R, RNF144A, NDUFA3, IRF5, BCL11A, LRRC14, NOXA1, HEXIM2, ZNF446, NAA80, ADAMTS13, ANKRD39, TMEM151B, ZNF513, FOXH1, FAM117B, INPP5E, HIP1R,
CHKA, CIZ1, POLG, CSNK2B, TUFM, PRR5-ARHGAP8, PRRG2, GGTLC2, IVNS1ABP, CCDC22, ADGRL1, SLC75A1, CEL, USP21, DVL3, PPP1R12C, SPSB2, USF2, SRCAP, ENDOG, LTB, CCDC97, SAMD1, EIF3K, LAMA5,
FAAH, SLC29A2, ERF, OGFOD2, NOS3, PPWD1, C19orf25, ENOPH1, EIF4EBP3, TYK2, ITPK1, MMP25, PKP2, RIMS3, RFNG, KATNB1, RNF126, FHIP1B, ITM2A, POM121, USP36, CDAN1, BCL11B, DGKZ, NPRL3,
PSPN, SLC25A29, NUDT14, GPT, SYVN1, ANO9, HSF1, GRIP1, CCDC88B, AHDC1, ZNF672, ALDH3A2, SH2D2A, POLR3E, CRTC1, CLCN2, PAGR1, RABL6, COX8A, IQSEC1, GCDH, SNX10, POU5F1, MAN2C1, CLEC18C,
RGS16, FBRS, SHTN1, TYSND1, MDC1, ZNF653, RAB11FIP4, RREB1, RBM10, DUSP8, DUSP23, RCE1, ZNF579, RPAIN, SETD1B, KRI1, ROGDI, BAG6, SCAND1, ZNF598, HNRNPA0, PLEKHG5, CROCC, DCXR, KCNQ4,
LRRC45, TIGD3, LGI3, PNN, SLC13A5, UBE2O, PPP1R26, TRIM74, SAFB2, PGP, MOB3B, EMID1, PNRC1, FAM193B, LARGE2, ZNF414, EXOSC4, DDX25, CDC34, TEDC1, GPR137, WDR18, PPP2R3B, BTBD2, CLDN15,
ASB16-AS1, CNOT3, LEFTY1, DUS1L, DGAT1, ZNF786, MGRN1, FSCN3, TMEM86A, GTPBP6, CX3CR1, RINL, ANKRD10, B3GNT7, RRP1, C1orf122, NINJ1, SPMIP6, GATM, MATN1, SH3GLB2, CDIP1, UPK3B, IFNLR1, CYP2D6,
PAN2, IGSF3, ZNF180, DNMT3A, ATP5F1D, ZNF646, PIGQ, MTA1, RBM17, HEY1, SEMA4A, DCP2, TAF6L, ARHGAP8, ELMO1, GBA2, CCDC17, COX6A1P2, ENKD1, EEFSEC, SPHK2, DUSP22, KHK, BOLA2B, MPST,
PGGT1B, REX1BD, F8A2, CEP131, DCST2, LPAR2, FRMD4B, CAMKK1, BCKDHA, KDM7A, WDR83, HES6, MTFP1, ATG10, PCLO, COL2A1, GPLD1, RAVER1, PRKCG, COX19, SPINT1, H2AC25, LONRF3, PVRIG
